Organism: Homo sapiens
Source: Harmonizome dataset GeneRIF Biological Term Annotations
Set type: biological term
Association: gene-biological term associations from literature-supported statements describing functions of genes
Measurement: association by literature curation

Genes (32):
BDNF, BMP1, CFLAR, WFIKKN1, FURIN, BMPR2, BMP7, GDNF, DSG2, CASP3, CASP2, GMEB1, PCSK9, MMP14, BTC, MMP15, PCSK7, RIPK1, WFIKKN2, CPA4, ADAM12, CASP8, CPB2, ADAMTS1, PCSK5,
BMP4, ADAM10, SORL1, HAP1, HSPB1, BMP2, ADAMTS7

Gene list: prodomain
